SNX9 (Homo sapiens): relations recorded in MSigDB transcription factor motif sets

SNX9 has its expression controlled by DBP; FOXN1; STAT1.